Organism: Homo sapiens
Source: miEAA, GO Annotations indirect mature

microRNAs (63):
hsa-miR-4638-5p, hsa-miR-3187-3p, hsa-miR-6765-3p, hsa-miR-4284, hsa-miR-7977, hsa-miR-193a-3p, hsa-miR-4772-3p, hsa-miR-320c, hsa-miR-6890-3p, hsa-miR-892b, hsa-miR-516a-3p, hsa-miR-4701-5p, hsa-miR-3190-5p, hsa-miR-7151-3p, hsa-miR-193b-3p, hsa-miR-6829-3p, hsa-miR-4279, hsa-miR-155-5p, hsa-miR-320a-3p, hsa-miR-1307-3p, hsa-miR-1227-3p, hsa-miR-6778-3p, hsa-miR-3194-3p, hsa-miR-6747-3p, hsa-miR-4258,
hsa-miR-4794, hsa-miR-4735-5p, hsa-miR-6728-3p, hsa-miR-4775, hsa-miR-6796-3p, hsa-miR-664a-5p, hsa-miR-2115-5p, hsa-miR-5001-3p, hsa-miR-6727-3p, hsa-miR-320d, hsa-miR-4267, hsa-miR-122-3p, hsa-miR-1-3p, hsa-miR-6741-3p, hsa-miR-2276-3p, hsa-miR-1278, hsa-miR-6789-3p, hsa-miR-1976, hsa-miR-4715-3p, hsa-miR-941, hsa-miR-6791-3p, hsa-miR-4707-3p, hsa-miR-7162-5p, hsa-miR-320b, hsa-miR-4529-5p,
hsa-miR-1304-3p, hsa-miR-1247-3p, hsa-miR-4429, hsa-miR-9-3p, hsa-let-7d-5p, hsa-miR-4268, hsa-miR-576-3p, hsa-miR-516b-3p, hsa-miR-4448, hsa-miR-6836-3p, hsa-miR-6772-3p, hsa-miR-4722-3p, hsa-miR-1228-3p

microRNA set: NAD(P)H dehydrogenase (quinone) activity (GO:0003955)
